# Coagulation factor measurement

Organism: Homo sapiens
Source: Enrichr library DisGeNET
Set type: genes associated with a disease
Resource: https://www.disgenet.org

Genes (34):
- ABO (ABO, alpha 1-3-N-acetylgalactosaminyltransferase and alpha 1-3-galactosyltransferase)
- ASPM (assembly factor for spindle microtubules)
- CFH (complement factor H)
- CFHR2 (complement factor H related 2)
- CFHR4 (complement factor H related 4)
- CFHR5 (complement factor H related 5)
- CKAP5 (cytoskeleton associated protein 5)
- CRB1 (crumbs cell polarity complex component 1)
- DBN1 (drebrin 1)
- F10 (coagulation factor X)
- F13A1 (coagulation factor XIII A chain)
- F13B (coagulation factor XIII B chain)
- F7 (coagulation factor VII)
- FGFR4 (fibroblast growth factor receptor 4)
- GRK6 (G protein-coupled receptor kinase 6)
- KCNT2 (potassium sodium-activated channel subfamily T member 2)
- LINC02145 (long independently transcribed non-coding RNA 2145)
- LMAN2 (lectin, mannose binding 2)
- LRP4 (LDL receptor related protein 4)
- LRP4-AS1 (LRP4 antisense RNA 1)
- LY86-AS1 (LY86 antisense RNA 1)
- MCF2L (MCF.2 cell line derived transforming sequence like)
- NSD1 (nuclear receptor binding SET domain protein 1)
- ORM1 (orosomucoid 1)
- PROCR (protein C receptor)
- PRR7 (proline rich 7, synaptic)
- PRR7-AS1 (PRR7 antisense RNA 1)
- RGS14 (regulator of G protein signaling 14)
- SLC34A1 (solute carrier family 34 member 1)
- STKLD1 (serine/threonine kinase like domain containing 1)
- STXBP5 (syntaxin binding protein 5)
- UNC5A (unc-5 netrin receptor A)
- VWF (von Willebrand factor)
- ZBTB41 (zinc finger and BTB domain containing 41)
